Set: Human papillomavirus type 56 envelope protein (gene: E7)
Species: Homo sapiens
Database: Enrichr library Virus-Host PPI P-HIPSTer 2020
Set type: human proteins that interact, or are predicted to interact, with a virus or viral protein
Resource: http://phipster.org/

Genes (53):
ARHGEF4, B2M, BRCA1, CD8A, CHAMP1, CSNK2A1, DPPA5, EGFR, EGR1, ELAVL1, EZR, FN1, GLIS3, GRB2, GSTP1, HDLBP, HNRNPK, IGF2BP1, IGF2BP2, ITGA4, MSN, OOEP, PCBP1, PCBP2, PFAS,
POLR2J, RAD23B, RB1, RBL1, RBL2, RPS20, SFN, SMAD3, SQSTM1, SRC, STAT1, STAT3, SUMO1, SUMO2, TARS1, TP53, TRIM28, TXN, UBC, UBD, VARS1, VCAM1, YWHAB, YWHAE, YWHAG,
YWHAH, YWHAQ, YWHAZ
